TG(20:4(5Z,8Z,11Z,14Z)/20:0/20:4(5Z,8Z,11Z,14Z))
Homo sapiens, Harmonizome dataset HMDB Metabolites of Enzymes

Link: http://www.hmdb.ca/metabolites/HMDB54056
Set type: metabolite
Association: protein-metabolite associations by manual literature curation
Measurement: association by literature curation

Genes (34):
APOA1, APOA4, APOA5, APOB, APOC3, APOE, CD36, CEL, CES1, CETP, CPT1A, CPT1B, CPT2, DGAT1, DGAT2, LIPA, LIPC, LIPE, LIPF, LIPG, LPL, MGLL, MOGAT1, MOGAT2, MOGAT3,
MTTP, P4HB, PLB1, PNLIP, PNLIPRP1, PNLIPRP2, PNPLA3, PNPLA4, SLC27A1
